Organism: Homo sapiens
Source: Harmonizome dataset Pathway Commons Protein-Protein Interactions
Set type: interacting protein
Association: protein-protein associations from low-throughput or high-throughput protein-protein interaction data
Measurement: association by data aggregation

Genes (59):
ACTB ATF2 ATF4 ATF7 BATF BATF3 CEBPA CEBPB CEBPE CEBPG CREB3 CREB5 CREBBP DBP DDIT3 EP300 FGFR3 FHL2 FOS FOSL1 GSK3B HDAC1 HDAC10 HDAC3 HDAC4
HDAC5 HDAC6 HSP90AA1 HSP90AB1 ID3 IGSF21 JUN JUNB JUND LRIF1 MAFF MAFG MAPK1 MAPK3 MDM2 NFKB1 NUF2 PDX1 POLR3D RELA RIF1 SMAD2 SMAD3 SMARCA4 SRA1
SS18L1 STAT1 SUMO1 SUMO2 SUMO3 SUV39H1 TP53 UBC ZNF212

Gene list: ATF3
activating transcription factor 3. This gene encodes a member of the mammalian activation transcription factor/cAMP responsive element-binding (CREB) protein family of transcription factors. This gene is induced by a variety of signals, including many of those encountered by cancer cells, and is involved in the complex process of cellular stress response. Multiple transcript variants encoding different isoforms have been found for this gene. It is possible that alternative splicing of this gene may be physiologically important in the regulation of target genes. [provided by RefSeq, Apr 2011] (NCBI Entrez Gene Database, 467)
Link: http://www.ncbi.nlm.nih.gov/gene/467
